# Fatty acid metabolism

Organism: Homo sapiens
Source: Harmonizome dataset Reactome Pathways 2024
Set type: pathway
Association: protein-pathway associations from curated pathways
Measurement: association by literature curation

Genes (175):
ACOX2, DBI, CPT1B, CYP4A22, EPHX2, ACSL3, HSD17B12, LTC4S, DECR1, GPX2, ACOT12, GPX1, CYP2C8, ACAD11, ECI1, HADHB, ACSL5, TBXAS1, HPGDS, HPGD, ACSF2, ACOXL, ALOX5, CYP2J2, FAAH2,
ACBD5, AMACR, ECI2, SLC27A1, ELOVL5, PON3, CYP4A11, RPP14, ACAA1, ACBD4, EHHADH, ACSF3, MAPKAPK2, MECR, HBG1, PTGES, ACAA2, ALOX12, ACAD10, ALDH3A2, ACADL, OLAH, THEM4, SLC25A17, SLC22A5,
CYP4B1, ALOX5AP, SCD, PPARD, AWAT1, ACSM6, HACL1, CYP1A1, ABCC1, PPT2, ACADVL, HSD17B3, PTGES3, FADS1, PTGS1, ACOT9, ALOX12B, CBR1, ACSL1, AKR1C3, ACOT7, PRKAG2, ACLY, DPEP2, ACOT4,
ACBD6, HAO2, ALOX15B, MLYCD, THRSP, ACACA, FASN, ACOT11, CYP4F22, MMAA, PTGR1, PTGS2, PECR, PTGIS, CYP4F3, CRAT, PCCB, NUDT19, MCEE, SLC27A2, ELOVL4, MORC2, NUDT7, CYP4F8, ACOT8,
ALOXE3, HACD3, ELOVL3, ACACB, ACOT13, ACOX3, PRKAA2, PTGDS, TECR, ALOX15, ELOVL1, ELOVL7, DECR2, PRXL2B, ACOT2, ELOVL2, ABCD1, CYP8B1, PLA2G4A, CPT1A, NDUFAB1, CYP4F11, ACOX1, PPT1, HADH,
FADS2, HACD2, ACADS, MID1IP1, PON2, RXRA, ACSM3, CYP2C19, ACADM, MMUT, CYP1A2, SCD5, CYP4F2, PTGR2, PRKAB2, DPEP1, HSD17B8, HACD4, MCAT, TECRL, PTGES2, CYP1B1, HADHA, ECHS1, ELOVL6,
HSD17B4, HACD1, PCCA, CROT, SLC25A20, GGT1, CBR4, ACSL4, PCTP, THEM5, PHYH, FAAH, GPX4, LTA4H, CYP2C9, CPT2, ACBD7, SLC27A3, ACSL6, ACOT1, PON1, ACSBG2, GGT5, CYP2U1, SCP2

Link: https://reactome.org/PathwayBrowser/#/R-HSA-8978868
